microRNA set: regulation of mesodermal cell differentiation (GO:1905770)
Species: Mus musculus
Database: miEAA, GO Annotations indirect mature

microRNAs (3):
- mmu-miR-106b-5p
- mmu-miR-17-5p
- mmu-miR-20a-5p
